Organism: Mus musculus
Source: miEAA, miRWalk Organs mature

microRNAs (34):
mmu-miR-221-3p, mmu-miR-378a-3p, mmu-miR-21a-5p, mmu-miR-27a-3p, mmu-miR-30a-5p, mmu-miR-122-5p, mmu-miR-33-5p, mmu-miR-411-3p, mmu-miR-24-3p, mmu-miR-22-3p, mmu-miR-127-5p, mmu-miR-29b-1-5p, mmu-miR-200c-3p, mmu-miR-29a-3p, mmu-miR-23b-3p, mmu-miR-669b-5p, mmu-miR-34a-5p, mmu-miR-93-5p, mmu-miR-29b-3p, mmu-miR-194-5p, mmu-miR-29c-3p, mmu-miR-200b-3p, mmu-miR-132-3p, mmu-miR-470-5p, mmu-miR-27b-3p,
mmu-miR-501-3p, mmu-miR-429-3p, mmu-let-7c-5p, mmu-miR-181b-5p, mmu-miR-676-3p, mmu-miR-96-5p, mmu-miR-378a-5p, mmu-miR-382-3p, mmu-miR-29a-5p

microRNA set: Liver
